Organism: Homo sapiens
Source: miEAA, GO Annotations indirect mature

microRNAs (1):
- hsa-miR-26b-5p

microRNA set: oligo-1,6-glucosidase activity (GO:0004574)
